SMARCB1 (SWI/SNF related BAF chromatin remodeling complex subunit B1)
Homo sapiens, TFLink, small-scale evidence

Targets (2):
- CD44 (CD44 molecule (IN blood group)): chromatin immunoprecipitation assay, inferred by curator [ReMap, TRRUST]; PMID 14604992, 29087512, 29126285
- CDKN2A (cyclin dependent kinase inhibitor 2A): chromatin immunoprecipitation assay, inferred by curator [GTRD, ReMap, TRRUST]; PMID 14604992, 29087512, 29126285, 27924024
